GO term: GMP synthase (glutamine-hydrolyzing) activity
Species: Candida dubliniensis CD36
Database: Gene Ontology annotations
Description: Catalysis of the reaction: ATP + XMP + L-glutamine + H2O = AMP + diphosphate + GMP + L-glutamate + 2H+.
Identifier: GO:0003922
Parent terms: is a carbon-nitrogen ligase activity, with glutamine as amido-N-donor
Aspect: molecular function
Evidence codes: IEA electronic annotation

Genes annotated directly (1):
- URA2 (bifunctional carbamoylphosphate synthetase/aspartate transcarbamylase): enables, IEA
